# PITX3 (paired like homeodomain 3)

Organism: Homo sapiens
Source: ChEA3 tissue library, innate immunity
Content: genes co-expressed with the factor in samples of this tissue

Co-expressed genes (300):
MUC22, SERPINA15P, TSEN2P1, HMGB3P12, RP11-278L15.3, NEK4P3, RP11-281B1.2, SPATA31A5, RP11-81B23.1, EXOGP1, DEFB113, OR4F4, SCGB2A2, RP11-693I21.1, AC090283.3, PRELID3BP7, OR11I1P, RP11-450H5.4, OR5B17, RP4-639J15.2, CALML5, PPP1R26P5, RP11-627K11.5, KRT18P36, RP11-273P3.1,
RP11-515C16.7, OR10H5, CDY20P, RP11-728L1.1, OR4G3P, RP11-326A19.2, FRG2GP, SMCO4P1, RP11-550A9.1, OR6M3P, RP4-608O15.4, RP11-75A9.1, PROS2P, OR5D18, RP11-814M22.2, OR5F1, CFHR4, NEBL, TRGV11, RP11-435I3.1, FMO11P, MTCYBP20, IGHV3-37, FAM47B, RP11-453N3.1,
OR5BN2P, REXO1L8P, RP11-681L4.2, OR6C70, SGO1P2, TERF1P4, RP11-485B17.10, MTND6P24, CETN1, DEFB134, MTND5P33, RPL32P14, CCDC34P1, SERBP1P4, CLUHP5, ACTL9, PPP6R2P1, OR5T3, KRT17P4, CTD-2022H16.1, OR51D1, RP11-373N24.2, TUBBP11, GFRA4, TUBB8P2,
TSPY23P, OR2AI1P, RP11-684B20.1, RP11-1113C11.2, OBP2B, MTND4P28, CUL4AP1, RP11-160C18.5, SPINT4, TRIM42, RP11-109F19.1, OR5P4P, RP11-702C7.1, RP11-321E2.8, CDY15P, PANX3, ECM1P1, PDCL3P1, RP11-710N8.3, RBMY2GP, TRAPPC2P4, CTD-2537L20.1, VN1R48P, TRIM53CP, CU104787.1,
OR7E91P, OR55B1P, RP11-736G13.2, OR6M2P, OR5BE1P, RP11-78E6.1, SPANXN1, USP17L1, AFM, DEFB118, RP11-758I14.2, RPS3AP17, RP3-450M14.1, RPSAP2, RP11-572H4.1, RP5-1059H15.1, SPATA19, SNRPGP17, RP11-500G9.1, AC009238.8, OR51N1P, RP11-60C6.6, RP11-138A23.1, AC087762.1, RP5-1014O16.1,
TAB3P1, OR10G8, AC004004.2, RARRES2P9, DUX4L28, OR5T2, RP11-597K23.1, OR2AJ1, DRD3, RPL23AP22, AC010468.3, AC006548.26, TAAR3P, CTD-3051L14.13, OR7C2, RP11-356I18.1, KRTAP13-2, CCND3P1, OR52B1P, RP11-537H15.4, AC005351.1, OR2J3, CH17-60O17.6, PRR18, MAGEC2,
RP11-529A4.9, RPS29P2, MTCO3P16, RP11-66N5.2, CYP46A4P, SUMO2P2, REG1B, TAS2R39, DRD1, CCDC63, RAB9AP2, RP11-285M22.2, TMEM248P1, RP11-72M10.2, ARF4P2, UGT2A2, OR52A4P, TUBBP9, GGTLC2, OR4C13, ACTR3BP2, CBX3P8, SNX18P2, PRPF19P1, RP11-323C15.1,
HMGN1P11, PHF2P2, TSPY3, RP11-344G13.2, AC087499.7, RETNLB, ATP4A, SCGB1D4, LLNLR-276E7.1, RP11-456N14.6, ANGPTL5, FRG2EP, NPM1P2, RP11-618M23.1, OR5D2P, WI2-2221J1.1, CCNL2P1, GPS2P2, VDAC2P1, CTD-2319I12.3, CERS3, OR52R1, SMIM21, TCP11X2, RP11-404G16.2,
OR8U8, AC010141.1, AE000661.36, IRX1P1, TBX22, OR5M10, KRT18P13, RP11-486O13.5, RPL31P49, RPS26P30, CTD-2522B17.8, HMGB3P26, AP001187.11, AFG3L2P1, TFAP2D, RP11-1281K21.3, OR6C3, STK33P1, TUBA3C, RP11-559N14.6, OR7E156P, OR4R3P, RP11-310K10.1, ADAM7, MTND2P22,
OR4G1P, SPRR4, KYNUP3, OFD1P12Y, RP11-146F11.4, LCE3D, RP11-360K13.2, AP002414.1, FAM120C, RP11-340I6.5, RP11-58H15.3, DNAJA1P4, SCNN1B, USP9YP31, RP11-1281K21.9, RP11-953B20.2, OPTC, KIF18BP1, LL22NC03-84E4.11, RP11-158C21.3, KRTAP8-1, GAGE13, SQSTM1P1, IGHV1OR15-9, AC013442.1,
RP11-726G23.8, RBM11P1, RP11-411G7.2, CASP3P1, MXRA5Y, OR13C6P, ANKDD1B, IL17C, CLDN17, AE000660.4, GALNT9, ZNF859P, RP11-140C5.3, EIF4BP9, RP11-633G11.1, RP11-582E3.5, THAP12P8, RPL23AP86, USP17L24, USP17L25, USP17L26, RP3-347M6.2, RP11-467P22.5, CYP2AC1P, OR4F8P,
AC026954.6, RP11-27G13.5, RP11-25D10.2, ABCA4, AC010655.1, UBE2Q2P4Y, UBE2Q2P5Y, WFIKKN1, DPRXP5, RP11-560L11.1, GAGE2A, OFD1P2Y, ZNF736P11Y, RP11-500K19.2, RP11-787P24.4, ACTN3, FBXL21P, AC064853.3, CYP4F30P, RPS28P1, MTND4LP26, RP5-945F2.1, OR4P1P, IQCJ, MTND2P7
